# Decreased Testis Weight MP:0004852

Organism: Mus musculus
Source: Enrichr library MGI Mammalian Phenotype Level 4 2024
Set type: genes associated with a phenotype
Resource: http://www.informatics.jax.org/

Genes (280):
Actl7b Acvr2a Adad2 Adamts16 Adgb Adipor2 Adra1b Ago4 Ahr Akap9 Alk Alkbh1 Alkbh5 Ar Arl4a Arsa Aspm Asz1 Atat1 Bax Bcl2l2 Bco2 Bcorl1 Bglap Bmal1
Bmi1 Bmp8b Boll Brd7 Brdt Brip1 Bsg Btbd18 Bub1 Cadm1 Camk4 Canx Cbfa2t2 CCDC169-SOHLH2 Ccna1 Ccnd2 Cdk4 Cdkn2a Cep63 Cfap119 Cfap65 Chd7 Chtf18 Cib1 Cib4
Cnot7 Cpeb1 Crem Csnk1g2 Cst8 Ctsl Cul4a Cyp19a1 Ddhd1 Ddx25 Dedd Dhh Dmc1 Dmrtc2 Dnd1 Dpy19l2 DYNLT2 E2f1 Egr1 Egr4 Ehd1 Ehd4 Eif2s2 Eif4g3 Elovl2
Emc10 Eno4 Epb41l2 Esr1 Etv5 Exo1 Faap100 Fads2 Fanca Fancc Fance Fancg Fanci Fbxo38 Fbxo43 Fbxo7 Fndc3a Foxa3 Fshb Fshr Fyn Gal Gal3st1 Ggnbp2 Ghr
Gja1 Gnrhr Golga2 Golga3 Gpat2 Gprc6a Gtf2a1 Hadh Hip1 Hmga2 Hormad1 Hormad2 Hsd17b3 Hsf2 Hsp90aa1 Hspa2 Hspa4 Hspbp1 Ide Ing2 Inhba Islr Katnal1 Kctd13 Kctd19
Kdm3a Kif18a Kiss1 Kiss1r Kit Kitl Knstrn Kpna6 Lama2 Lancl1 Lep Lgals3 Lhcgr Limk2 Lipe Lrguk M1ap Mad2l2 Map2 Map7 Mark2 Mcm8 Mei4 Meiob Mkrn2
Mlx Atr Mns1 MORC2 Mov10l1 Msh4 Msh5 Psap Mtmr14 Mybl1 Nabp1 Nanos2 Nanos3 Ncoa2 Ndrg3 Nfe2l2 Nkx2-1 Myc Nos1 Nphp1 Nr0b1 Nr0b2 Nr2c2 Nr5a1 Nxf2
Odf4 Orai1 Otx2 Ovol1 Pafah1b2 Papolb Patz1 Pax8 Pcsk1 Ggt1 Phf13 Pias2 Pick1 Pik3cb Pin1 Piwil1 Piwil2 Piwil4 Plk4 Pold3 Pramex1 Prdm1 PRDM7 Prdx4 Prokr2
Ptdss2 Pth2 Ptp4a2 Pttg1 Pum1 Pum2 Rabl2 Rad18 Rad21l Rad51c Rbm46 Rbm5 Rec114 Rhobtb3 Rimklb Rnf138 Ror2 Rpl39l Rxfp1 Rxfp2 Safb Scaper Septin12 Sh2b1 Sirt1
Slc19a2 Slc25a31 Smc1b Snrpe Sohlh1 Sox3 Sox30 Sox8 Spast Spata2 Spata22 Spink2 Spmap2 Spo11 Stk35 Strbp Stub1 Stx2 Sult1e1 Sun1 Syce2 Sycp1 Sycp2 Sycp3 Taf4b
Taf7l Tasp1 Tbpl1 Tcfl5 Tdrd12 Tdrd5 Tdrd9 Tert Tesmin Tex14 Tex15 Tex19.1 THUMPD3-AS1 Tkt Tmf1 Tnf Topaz1 Trp53 Tsc22d3 Ube2b Ube3a Vgf Vrk1 Wdr62 Xpa
Ythdc2 Zcwpw1 Zfp296 ZNF274 ZNF384
